Organism: Sus scrofa
Source: miEAA, miRBase Chromosomes mature

microRNAs (24):
ssc-let-7a, ssc-miR-100, ssc-miR-10390, ssc-miR-125b, ssc-miR-139-3p, ssc-miR-139-5p, ssc-miR-199a-3p, ssc-miR-199a-5p, ssc-miR-205, ssc-miR-214-3p, ssc-miR-214-5p, ssc-miR-29b, ssc-miR-29c, ssc-miR-326, ssc-miR-34c, ssc-miR-489, ssc-miR-708-3p, ssc-miR-708-5p, ssc-miR-7143-3p, ssc-miR-7143-5p, ssc-miR-9804-5p, ssc-miR-9806-5p, ssc-miR-9818-3p, ssc-miR-9833-5p

microRNA set: Chromosome 9
